Organism: Homo sapiens
Source: Enrichr library PFOCR Pathways 2023
Set type: genes read from a pathway figure of a published paper
Resource: https://pfocr.wikipathways.org/

Genes (13):
- ROR1 (ROR family WNT receptor 1)
- ROR2 (ROR family WNT receptor 2)
- ACAN (aggrecan)
- LRP1 (LDL receptor related protein 1)
- WNT5A (Wnt family member 5A)
- LRP6 (LDL receptor related protein 6)
- SOX5 (SRY-box transcription factor 5)
- MMP13 (matrix metallopeptidase 13)
- RUNX2 (RUNX family transcription factor 2)
- SOX9 (SRY-box transcription factor 9)
- COL2A1 (collagen type II alpha 1 chain)
- WNT3A (Wnt family member 3A)
- LRP5 (LDL receptor related protein 5)

Set: PMC7763279 F2
Study: PMC7763279
